dilated cardiomyopathy 2C
Homo sapiens, Rat Genome Database disease ontology annotations

A dilated cardiomyopathy that is characterized by dilated cardiomyopathy of variable severity, with age of onset ranging from 2 to 20 years and that has material basis in homozygous or compound heterozygous mutation in the PPCS gene on chromosome 1p34.

Identifier: DOID:0081159
Synonyms: CMD2C; PPCS-RELATED CONDITION
Parent terms: is a autosomal recessive disease; is a dilated cardiomyopathy
Evidence codes: IAGP association of genotype and phenotype

Genes annotated directly (1):
- PPCS (phosphopantothenoylcysteine synthetase): IAGP from OMIM
